Gene group: UPF1 like RNA helicases
Species: Homo sapiens
Database: HGNC gene groups
Identifier: HGNC group 1169
Parent terms: subgroup of Helicases

Members (11):
AQR, DNA2, HELZ, HELZ2, IGHMBP2, MOV10, MOV10L1, SETX, UPF1, ZGRF1, ZNFX1
